Organism: Homo sapiens
Source: Harmonizome dataset GeneRIF Biological Term Annotations
Set type: biological term
Association: gene-biological term associations from literature-supported statements describing functions of genes
Measurement: association by literature curation

Genes (12):
CLMP, COL1A1, COL1A2, CYP27A1, GH1, GSTP1, IGF1, MAP3K8, MIR21, PDCD4, RUNX2, SPP1

Gene set: ctx
